ESC/E(Z) complex
Homo sapiens, miEAA, miRPathDB GO Cellular component mature

microRNAs (6):
- hsa-let-7e-5p
- hsa-miR-101-3p
- hsa-miR-138-5p
- hsa-miR-200b-3p
- hsa-miR-429
- hsa-miR-4778-5p
